Organism: Gallus gallus
Source: Gene Ontology annotations
Aspect: biological process
Evidence codes: IEA electronic annotation

Genes annotated directly: involved in, IEA (6):
ITGB1, SVEP1, ITGA4, BMPR2, ITGA9, A0A8V0ZHG0

Further genes annotated to more specific terms (2):
- DOCK4 (dedicator of cytokinesis 4)
- DOCK5 (dedicator of cytokinesis 5)

GO term: negative regulation of vasoconstriction
Any process that stops, prevents, or reduces the frequency, rate or extent of vasoconstriction.
Identifier: GO:0045906
Synonyms: down regulation of vasoconstriction; down-regulation of vasoconstriction; downregulation of vasoconstriction
Parent terms: is a regulation of vasoconstriction; is a negative regulation of multicellular organismal process
Regulates: negatively regulates vasoconstriction
Child terms with annotated genes: negative regulation of vascular associated smooth muscle contraction (2)
